NFIB (nuclear factor I B)
Homo sapiens, ChEA3 tissue library, lung

Content: genes co-expressed with the factor in samples of this tissue

Co-expressed genes (300):
GUCY1A2 FAT4 ADGRB3 PTPRD TCF4 UNC5C FREM1 PRDM6 PIEZO2 ZNF704 ROBO2 LIFR NFIA PREX2 COL21A1 SCN7A SETBP1 MPDZ GAB1 KDR MEOX2 GUCY1A1 MACF1 RSPO2 ITGA9
FAM13C UTRN DYRK1A DDX17 RBMS3 FREM2 ADGRL2 PEG3 ITGA8 BMP5 BMPR2 TGFB3 ZEB2 PHACTR2 TIA1 SMAD4 ZNF423 MEF2C PLXDC2 GPC3 SHROOM4 ABCA8 COL6A6 FNBP1L KIDINS220
RNF180 SPATA6 HMCN1 DPYSL2 PLEKHH2 NHSL1 IGSF10 RAPGEF5 TANC1 SULT1E1 COL14A1 SENP6 RASL12 KCTD12 DOP1A PPP1R12B MYH10 HECTD2 RBM26 ABCA6 INSR DOCK4 MEIS1 TSHZ2 AFDN
APLNR ZNF662 EDNRA SORBS1 TRIL FILIP1 ANKRD50 DOCK9 SLIT2 SLC25A27 PCDH17 NKD1 ZC3H11A HPSE2 PLSCR4 DACH1 DMTF1 HHIP NAALAD2 QKI GNAQ SPON1 RGS7BP BLTP1 KANSL1L
ADH1B ERG BAZ2B MECOM ZDHHC21 NKTR RUNX1T1 LAMA2 TTC28 PCDH12 CYYR1 ZNF300P1 WNT2 MAST4 SEMA6A DIPK2B MRTFB STARD9 PTPRG SPECC1L PLEKHG1 HIPK3 CD93 SH3D19 MTR
ZBTB37 PGM5 TRPC6 LAMA4 CDH5 CTD-2265D6.2 ARHGEF12 ZNF33A ECM2 NYNRIN ZNF608 PUM2 A2M MAGI3 RAVER2 RALGAPA2 DDX6 KMT2C CALCRL AKAP11 AFF1 ZBTB44 PTCH1 ZNF248 CADPS2
ADGRL3 HBG2 RBM6 WDFY3 ZNF532 CGNL1 PDLIM3 POGZ CCDC102B WSB1 TET1 KCNT2 PALMD MYH11 RBM5 TBX4 AXIN2 KLHL3 ALMS1 PGR PARD3B ABI3BP MED13L BRWD1 STAB2
ENPEP CHD9 PLP1 SPARCL1 SHE PTPRB ELK4 SLC40A1 PHIP ABCA10 AKAP9 LYVE1 PCM1 UBN2 ZMYM2 HECW2 CCDC14 PCMTD2 MEF2A HFM1 PBX1 BMP3 RCOR3 CD34 DCHS1
IGF1 ASH1L NUDT3 MTND4LP9 TACC1 ZNF33B AASS ABI2 SORBS2 NDNF RGS5 MYCT1 PPP1R13B BPTF MAF YY1P1 SP1 ZMYM4 ZFYVE16 VPS13D RP11-1023L17.1 SESN3 FAM162B N4BP2L2 RNPC3
TET2 MAGI1 DMXL1 TNS1 FGFR2 MBNL2 ZMYND11 DAAM2 BCHE FLT4 LEPR MAP3K1 ADGRF5 CTNNB1 PHF3 DST EGFEM1P PTGR3 ANGPTL1 CACNA1C TMEM132C RP5-1052I5.2 RGL1 TLE2 MARF1
LDB2 APBB2 ARMCX4 SCAF8 KIF26A PDZD2 SPTBN1 IL33 DGKH DOCK1 SYNPO2 SETD2 UNC13B FAT3 FHL5 IL6ST CHD6 RYR2 ZNF711 SYNE1 TMTC2 CSRNP3 ARHGAP28 PALD1 EDNRB
ANKRD6 ITPR1 PRDX3P4 RC3H1 COLEC12 SMARCA2 SLIT3 NR2C2 COL24A1 GRK3 DMD MAML2 GPM6B PLXNA2 PRSS48 LUM RUFY3 NHLRC2 WDR11 GPRASP1 KIAA0408 PATJ TMT1A ZDHHC17 LPP
